Regulon: HY5 binding targets (part 1 of 2)
Species: Arabidopsis thaliana
Database: Plant Cistrome DAP-seq (O'Malley et al. 2016)
Family: bZIP
Product: Basic-leucine zipper (bZIP) transcription factor family protein
GEO sample: GSM1925777
Assay: DAP-seq on PCR-amplified, unmethylated leaf genomic DNA
Peaks: 10140
Target rule: peak summit from 1,000 bp upstream to 200 bp downstream of the gene start

Genes with a peak near their start (3916):
4CL2, 5PTase12, A/N-InvA, A/N-InvB, A/N-InvC, AAC3, AACT1, AAE14, AAE17, AAE7, AAH, AAP7, AAP8, ABC4, ABCA10, ABCA11, ABCA12, ABCA9, ABCB16, ABCB21, ABCB28, ABCB3, ABCC13, ABCC2, ABCC5,
ABCF1, ABCF2, ABCF5, ABCG1, ABCG17, ABCG25, ABCG34, ABCG41, ABCG7, ABCI17, ABCI19, ABCI20, ABCI21, ABF3, ABI5, ABIL1, ABO5, ABR1, ACD2, ACP4, ACR1, ACR11, ACR12, ACR6, ACR7,
ACR8, ACS7, ACT2, ACX2, ACYB-2, ADK, AE7, AER, AFB4, AFP2, AFP3, AGC2-1, AGL30, AGL38, AGL51, AGL71, AGO1, AGP2, AGP7, AGP9, AGT2, AGT3, AGY1, AHG1, AHL18,
AIG2L, AILP1, AIR12, AIRP1, AIRP2, AK-HSDH I, AK-HSDH II, AKR2, AKR4C10, AL5, ALAAT2, ALB1, ALDH2C4, ALDH3I1, ALDH5F1, ALDH6B2, ALDH7B4, ALF4, ALG3, ALIS5, ALMT9, ALP, ALPHA-VPE, ALY1, AMT1;1,
AMY3, ANK1, ANN5, ANNAT1, ANT1, ANTR2, AOX1A, AOX2, AP3, APD4, APG3, APG5, APK4, APL3, APM1, APO1, APPR6, APR2, APS1, APS4, AQI, ARA-2, ARA12, ARAB-1, ARD3,
ARF2, ARFC1, ARI1, ARI11, ARI15, ARLA1C, ARP8, ARR9, AS1, ASD1, ASG1, ASG3, ASG4, ASIL2, ASML2, ASP3, ASPGA1, AT-HF, AT-HSFA7B, AT1G01225, AT1G01230, AT1G01240, AT1G01355, AT1G01400, AT1G01490,
AT1G01710, AT1G01830, AT1G01840, AT1G01940, AT1G02020, AT1G02074, AT1G02360, AT1G02370, AT1G02410, AT1G02540, AT1G02550, AT1G02660, AT1G02670, AT1G02700, AT1G02760, AT1G02816, AT1G03040, AT1G03050, AT1G03140, AT1G03150, AT1G03260, AT1G03270, AT1G03290, AT1G03365, AT1G03440,
AT1G03510, AT1G03515, AT1G03520, AT1G03670, AT1G03810, AT1G03982, AT1G03990, AT1G04140, AT1G04290, AT1G04420, AT1G04500, AT1G04501, AT1G04560, AT1G04590, AT1G04670, AT1G04720, AT1G04910, AT1G04960, AT1G05070, AT1G05340, AT1G05520, AT1G05785, AT1G05805, AT1G05860, AT1G05870,
AT1G05980, AT1G06000, AT1G06010, AT1G06020, AT1G06030, AT1G06170, AT1G06340, AT1G06360, AT1G06510, AT1G06515, AT1G07030, AT1G07080, AT1G07210, AT1G07660, AT1G07820, AT1G07830, AT1G07870, AT1G08210, AT1G08592, AT1G09310, AT1G09470, AT1G09480, AT1G09520, AT1G09690, AT1G10020,
AT1G10090, AT1G10150, AT1G10310, AT1G10350, AT1G11230, AT1G11390, AT1G11480, AT1G11510, AT1G11700, AT1G11800, AT1G11880, AT1G11930, AT1G11960, AT1G11970, AT1G12030, AT1G12120, AT1G12130, AT1G12150, AT1G12160, AT1G12300, AT1G12423, AT1G12451, AT1G12600, AT1G13350, AT1G13470,
AT1G13610, AT1G13640, AT1G13820, AT1G14010, AT1G14020, AT1G14205, AT1G14240, AT1G14330, AT1G14345, AT1G15140, AT1G15150, AT1G15165, AT1G15170, AT1G15175, AT1G15180, AT1G15290, AT1G15320, AT1G15330, AT1G15470, AT1G15480, AT1G15590, AT1G15620, AT1G15772, AT1G15800, AT1G15810,
AT1G15830, AT1G15970, AT1G16290, AT1G16430, AT1G16500, AT1G16560, AT1G16740, AT1G16790, AT1G16810, AT1G16850, AT1G16858, AT1G16860, AT1G16870, AT1G17350, AT1G17450, AT1G17570, AT1G17615, AT1G17850, AT1G17860, AT1G18270, AT1G18310, AT1G18320, AT1G18335, AT1G18360, AT1G18415,
AT1G18430, AT1G18440, AT1G18460, AT1G18740, AT1G18770, AT1G18773, AT1G18940, AT1G18950, AT1G19000, AT1G19010, AT1G19020, AT1G19110, AT1G19140, AT1G19210, AT1G19230, AT1G19490, AT1G19530, AT1G19650, AT1G19660, AT1G19680, AT1G19840, AT1G19880, AT1G19970, AT1G19980, AT1G20030,
AT1G20070, AT1G20100, AT1G20110, AT1G20225, AT1G20230, AT1G20460, AT1G20500, AT1G20515, AT1G20810, AT1G20890, AT1G21326, AT1G21510, AT1G21610, AT1G21670, AT1G21680, AT1G21738, AT1G21740, AT1G21790, AT1G21940, AT1G21975, AT1G22460, AT1G22470, AT1G22750, AT1G22800, AT1G22810,
AT1G22830, AT1G22930, AT1G22970, AT1G23040, AT1G23070, AT1G23440, AT1G23710, AT1G23830, AT1G23940, AT1G24060, AT1G24080, AT1G24090, AT1G24110, AT1G24130, AT1G24256, AT1G24270, AT1G24310, AT1G24360, AT1G24510, AT1G24530, AT1G24580, AT1G25300, AT1G25370, AT1G25375, AT1G25400,
AT1G25422, AT1G25550, AT1G25570, AT1G26100, AT1G26200, AT1G26270, AT1G26510, AT1G26660, AT1G26665, AT1G26690, AT1G26762, AT1G26900, AT1G27000, AT1G27150, AT1G27330, AT1G27420, AT1G27461, AT1G27470, AT1G27480, AT1G27520, AT1G27670, AT1G27690, AT1G27700, AT1G27930, AT1G27990,
AT1G28281, AT1G28395, AT1G28530, AT1G28540, AT1G28600, AT1G28680, AT1G28820, AT1G28830, AT1G29060, AT1G29120, AT1G29870, AT1G30130, AT1G30320, AT1G30580, AT1G30630, AT1G30640, AT1G30690, AT1G30730, AT1G30925, AT1G31150, AT1G31710, AT1G31760, AT1G31790, AT1G32410, AT1G32600,
AT1G32710, AT1G32880, AT1G33330, AT1G33350, AT1G33360, AT1G33590, AT1G33600, AT1G33610, AT1G33680, AT1G34050, AT1G34280, AT1G34340, AT1G34420, AT1G34580, AT1G35430, AT1G36050, AT1G38950, AT1G42480, AT1G43580, AT1G44120, AT1G44125, AT1G44770, AT1G44780, AT1G44990, AT1G45110,
AT1G45688, AT1G46554, AT1G47265, AT1G47340, AT1G47970, AT1G47980, AT1G48100, AT1G48180, AT1G48405, AT1G48570, AT1G48750, AT1G48820, AT1G48830, AT1G48840, AT1G48990, AT1G49170, AT1G49330, AT1G49680, AT1G49850, AT1G49870, AT1G49952, AT1G50020, AT1G50190, AT1G50380, AT1G50450,
AT1G50510, AT1G50732, AT1G50740, AT1G50980, AT1G51090, AT1G51172, AT1G51210, AT1G51540, AT1G51560, AT1G52220, AT1G52325, AT1G52342, AT1G52415, AT1G52510, AT1G52590, AT1G52600, AT1G52615, AT1G52618, AT1G52630, AT1G52680, AT1G52855, AT1G52900, AT1G53010, AT1G53025, AT1G53163,
AT1G53210, AT1G53290, AT1G53340, AT1G53400, AT1G53542, AT1G53550, AT1G53560, AT1G53770, AT1G53935, AT1G54095, AT1G54110, AT1G54310, AT1G54860, AT1G54870, AT1G55220, AT1G55260, AT1G55365, AT1G55590, AT1G55680, AT1G55820, AT1G56040, AT1G56045, AT1G56080, AT1G56085, AT1G56140,
AT1G56145, AT1G56150, AT1G56165, AT1G56180, AT1G56220, AT1G57540, AT1G57565, AT1G58265, AT1G59570, AT1G59722, AT1G59790, AT1G59833, AT1G59950, AT1G60080, AT1G60095, AT1G60130, AT1G60240, AT1G60380, AT1G61065, AT1G61170, AT1G61200, AT1G61240, AT1G61370, AT1G61780, AT1G61790,
AT1G62181, AT1G62190, AT1G62305, AT1G62333, AT1G62420, AT1G62730, AT1G63290, AT1G63420, AT1G63590, AT1G63860, AT1G63880, AT1G63980, AT1G64010, AT1G64020, AT1G64050, AT1G64120, AT1G64130, AT1G64470, AT1G64563, AT1G64583, AT1G64600, AT1G64618, AT1G64680, AT1G65070, AT1G65080,
AT1G65090, AT1G65541, AT1G65720, AT1G66110, AT1G66180, AT1G66190, AT1G66890, AT1G67360, AT1G67365, AT1G67400, AT1G67480, AT1G67700, AT1G67785, AT1G67792, AT1G67855, AT1G67856, AT1G68140, AT1G68300, AT1G68430, AT1G68440, AT1G68500, AT1G68526, AT1G68570, AT1G68600, AT1G68620,
AT1G68862, AT1G68875, AT1G69210, AT1G69460, AT1G69470, AT1G69480, AT1G69570, AT1G69800, AT1G69900, AT1G70280, AT1G70420, AT1G70480, AT1G70505, AT1G70640, AT1G70650, AT1G70770, AT1G70949, AT1G70950, AT1G71000, AT1G71070, AT1G71110, AT1G71210, AT1G71350, AT1G71840, AT1G72100,
AT1G72125, AT1G72190, AT1G72410, AT1G72510, AT1G72530, AT1G72800, AT1G72820, AT1G73050, AT1G73110, AT1G73120, AT1G73130, AT1G73160, AT1G73390, AT1G73560, AT1G73570, AT1G73580, AT1G73875, AT1G73885, AT1G73920, AT1G73980, AT1G74120, AT1G74130, AT1G74140, AT1G74240, AT1G74370,
AT1G74390, AT1G74400, AT1G74448, AT1G74450, AT1G74470, AT1G74730, AT1G74840, AT1G74929, AT1G75090, AT1G75170, AT1G75200, AT1G75210, AT1G75280, AT1G75400, AT1G75530, AT1G75590, AT1G75600, AT1G75620, AT1G75730, AT1G75740, AT1G75810, AT1G76020, AT1G76240, AT1G76290, AT1G76360,
AT1G76380, AT1G76440, AT1G76450, AT1G76580, AT1G76600, AT1G76740, AT1G76780, AT1G76870, AT1G76878, AT1G77200, AT1G77220, AT1G77280, AT1G77290, AT1G77370, AT1G77400, AT1G77420, AT1G77480, AT1G77640, AT1G77770, AT1G77810, AT1G78020, AT1G78230, AT1G78250, AT1G78280, AT1G78450,
AT1G78895, AT1G78910, AT1G78995, AT1G79130, AT1G79160, AT1G79290, AT1G79630, AT1G79780, AT1G79950, AT1G80120, AT1G80130, AT1G80230, AT1G80550, AT1G80555, AT1G80610, AT1G80850, AT1G80880, AT1G80890, AT1G80910, AT2G01008, AT2G01010, AT2G01020, AT2G01021, AT2G01023, AT2G01422,
AT2G01554, AT2G01580, AT2G01600, AT2G01740, AT2G02610, AT2G03700, AT2G03810, AT2G04395, AT2G04740, AT2G04845, AT2G04850, AT2G05430, AT2G05530, AT2G05765, AT2G06562, AT2G06908, AT2G07687, AT2G08986, AT2G09970, AT2G09990, AT2G10260, AT2G10450, AT2G11010, AT2G13125, AT2G14510,
AT2G15320, AT2G15690, AT2G15695, AT2G15860, AT2G15910, AT2G15950, AT2G15960, AT2G16365, AT2G16490, AT2G16890, AT2G16980, AT2G17295, AT2G17500, AT2G17695, AT2G17845, AT2G17960, AT2G18010, AT2G18193, AT2G18240, AT2G18340, AT2G18360, AT2G18370, AT2G18520, AT2G18540, AT2G18680,
AT2G18876, AT2G19210, AT2G19280, AT2G19310, AT2G19320, AT2G19410, AT2G19660, AT2G19790, AT2G20250, AT2G20270, AT2G20360, AT2G20635, AT2G20670, AT2G20760, AT2G20805, AT2G20870, AT2G21030, AT2G21040, AT2G21130, AT2G21260, AT2G21290, AT2G21300, AT2G21510, AT2G21680, AT2G21720,
AT2G21780, AT2G21820, AT2G21830, AT2G21860, AT2G21960, AT2G22030, AT2G22050, AT2G22080, AT2G22088, AT2G22180, AT2G22241, AT2G22600, AT2G22610, AT2G22760, AT2G23118, AT2G23120, AT2G23160, AT2G23171, AT2G23370, AT2G23390, AT2G23400, AT2G23690, AT2G23790, AT2G23890, AT2G24020,
AT2G24130, AT2G24360, AT2G24440, AT2G24550, AT2G24620, AT2G24692, AT2G25280, AT2G25310, AT2G25330, AT2G25430, AT2G25460, AT2G25530, AT2G25625, AT2G25737, AT2G25870, AT2G25890, AT2G26511, AT2G27310, AT2G27330, AT2G27340, AT2G27389, AT2G27420, AT2G27590, AT2G27660, AT2G27710,
AT2G27800, AT2G28040, AT2G28200, AT2G28426, AT2G28450, AT2G28460, AT2G28480, AT2G28720, AT2G28730, AT2G28780, AT2G28940, AT2G28990, AT2G29260, AT2G29430, AT2G29590, AT2G29628, AT2G29710, AT2G29770, AT2G29800, AT2G29810, AT2G29880, AT2G30000, AT2G30150, AT2G30230, AT2G30505,
AT2G30630, AT2G30766, AT2G30780, AT2G31271, AT2G31940, AT2G31945, AT2G32020, AT2G32315, AT2G32320, AT2G32415, AT2G32580, AT2G32795, AT2G32905, AT2G32910, AT2G33180, AT2G33520, AT2G33630, AT2G33640, AT2G33796, AT2G33855, AT2G34620, AT2G34740, AT2G34970, AT2G34990, AT2G35380,
AT2G35580, AT2G35605, AT2G35820, AT2G35830, AT2G35880, AT2G36030, AT2G36140, AT2G36145, AT2G36200, AT2G36261, AT2G36300, AT2G36560, AT2G36571, AT2G36580, AT2G36670, AT2G36835, AT2G36885, AT2G37035, AT2G37140, AT2G37190, AT2G37195, AT2G37240, AT2G37290, AT2G37470, AT2G37478,
AT2G37480, AT2G37585, AT2G37660, AT2G37780, AT2G37840, AT2G37870, AT2G37980, AT2G38365, AT2G38370, AT2G38465, AT2G38480, AT2G38510, AT2G38544, AT2G38550, AT2G38570, AT2G38600, AT2G38610, AT2G38646, AT2G38820, AT2G38905, AT2G39000, AT2G39170, AT2G39240, AT2G39260, AT2G39270,
AT2G39280, AT2G39390, AT2G39400, AT2G39430, AT2G39500, AT2G39670, AT2G39851, AT2G39855, AT2G39865, AT2G39870, AT2G39950, AT2G40130, AT2G40280, AT2G40310, AT2G40350, AT2G40400, AT2G40480, AT2G40600, AT2G40640, AT2G40710, AT2G40711, AT2G40860, AT2G41020, AT2G41130, AT2G41190,
AT2G41312, AT2G41342, AT2G41360, AT2G41710, AT2G41750, AT2G41760, AT2G41790, AT2G41870, AT2G41945, AT2G41950, AT2G41960, AT2G42110, AT2G42150, AT2G42220, AT2G42365, AT2G42560, AT2G42710, AT2G42750, AT2G42885, AT2G42950, AT2G42955, AT2G42990, AT2G43018, AT2G43090, AT2G43120,
AT2G43240, AT2G43260, AT2G43390, AT2G43480, AT2G43740, AT2G44020, AT2G44030, AT2G44175, AT2G44300, AT2G44304, AT2G44320, AT2G44330, AT2G44390, AT2G44410, AT2G44660, AT2G44700, AT2G44800, AT2G44920, AT2G45010, AT2G45120, AT2G45360, AT2G45412, AT2G45590, AT2G45610, AT2G45630,
AT2G45685, AT2G45700, AT2G45710, AT2G45720, AT2G45820, AT2G45910, AT2G46120, AT2G46160, AT2G46170, AT2G46290, AT2G46300, AT2G46308, AT2G46360, AT2G46520, AT2G46535, AT2G46630, AT2G46787, AT2G46810, AT2G46995, AT2G47640, AT2G47660, AT2G47680, AT2G47690, AT2G47710, AT2G47720,
AT2G47740, AT2G47780, AT2G47830, AT2G47844, AT2G47950, AT2G48030, AT3G01060, AT3G01160, AT3G01170, AT3G01210, AT3G01322, AT3G01520, AT3G01570, AT3G01572, AT3G01580, AT3G01590, AT3G01620, AT3G01630, AT3G01740, AT3G01830, AT3G01850, AT3G01860, AT3G01890, AT3G01920, AT3G01960,
AT3G01961, AT3G02010, AT3G02070, AT3G02080, AT3G02100, AT3G02330, AT3G02335, AT3G02340, AT3G02370, AT3G02390, AT3G02420, AT3G02430, AT3G02468, AT3G02480, AT3G02890, AT3G02960, AT3G03080, AT3G03100, AT3G03130, AT3G03140, AT3G03150, AT3G03160, AT3G03280, AT3G03290, AT3G03320,
AT3G03370, AT3G03405, AT3G03410, AT3G03420, AT3G03440, AT3G03456, AT3G03460, AT3G03550, AT3G03620, AT3G03626, AT3G03680, AT3G03790, AT3G03890, AT3G04000, AT3G04040, AT3G04130, AT3G04525, AT3G04650, AT3G04820, AT3G04830, AT3G04890, AT3G04970, AT3G05080, AT3G05155, AT3G05260,
AT3G05390, AT3G05400, AT3G05425, AT3G05430, AT3G05510, AT3G05600, AT3G05700, AT3G05858, AT3G05935, AT3G06019, AT3G06130, AT3G06240, AT3G06320, AT3G06460, AT3G06470, AT3G06480, AT3G06520, AT3G06570, AT3G06590, AT3G06670, AT3G06750, AT3G06780, AT3G06868, AT3G07025, AT3G07150,
AT3G07215, AT3G07250, AT3G07260, AT3G07440, AT3G07510, AT3G07540, AT3G07850, AT3G07860, AT3G08600, AT3G08650, AT3G08670, AT3G08740, AT3G08780, AT3G08790, AT3G08820, AT3G08960, AT3G09010, AT3G09340, AT3G09470, AT3G09480, AT3G09490, AT3G09550, AT3G09630, AT3G09690, AT3G09700,
AT3G09850, AT3G09860, AT3G10020, AT3G10210, AT3G10415, AT3G10510, AT3G10580, AT3G10595, AT3G10680, AT3G10750, AT3G10915, AT3G11060, AT3G11070, AT3G11100, AT3G11110, AT3G11385, AT3G11395, AT3G11405, AT3G11415, AT3G11450, AT3G11530, AT3G11560, AT3G11620, AT3G11630, AT3G11745,
AT3G11770, AT3G11780, AT3G11800, AT3G12130, AT3G12210, AT3G12290, AT3G12320, AT3G12440, AT3G12502, AT3G12545, AT3G12650, AT3G12685, AT3G12870, AT3G12955, AT3G13040, AT3G13160, AT3G13180, AT3G13223, AT3G13224, AT3G13230, AT3G13310, AT3G13335, AT3G13340, AT3G13433, AT3G13510,
AT3G13525, AT3G13670, AT3G13740, AT3G13930, AT3G13940, AT3G13950, AT3G13980, AT3G14060, AT3G14067, AT3G14160, AT3G14330, AT3G14340, AT3G14380, AT3G14430, AT3G14595, AT3G14840, AT3G14870, AT3G14880, AT3G14910, AT3G15090, AT3G15111, AT3G15160, AT3G15180, AT3G15200, AT3G15220,
AT3G15240, AT3G15250, AT3G15251, AT3G15280, AT3G15290, AT3G15357, AT3G15518, AT3G15520, AT3G15548, AT3G15550, AT3G15630, AT3G15670, AT3G15740, AT3G15750, AT3G15860, AT3G15870, AT3G15940, AT3G16117, AT3G16120, AT3G16175, AT3G16280, AT3G16300, AT3G16350, AT3G16530, AT3G16560,
AT3G16851, AT3G16990, AT3G17130, AT3G17140, AT3G17150, AT3G17270, AT3G17365, AT3G17520, AT3G17530, AT3G17640, AT3G17940, AT3G17950, AT3G18170, AT3G18350, AT3G18360, AT3G18362, AT3G18535, AT3G18860, AT3G18950, AT3G19035, AT3G19080, AT3G19085, AT3G19274, AT3G19340, AT3G19460,
AT3G19480, AT3G19615, AT3G19630, AT3G19650, AT3G19780, AT3G19895, AT3G20015, AT3G20170, AT3G20200, AT3G20340, AT3G20360, AT3G20530, AT3G20820, AT3G21140, AT3G21215, AT3G21290, AT3G21320, AT3G21460, AT3G21590, AT3G21600, AT3G21781, AT3G21945, AT3G21980, AT3G22053, AT3G22090,
AT3G22100, AT3G22250, AT3G22410, AT3G22440, AT3G22490, AT3G22510, AT3G22560, AT3G22670, AT3G22690, AT3G22770, AT3G22961, AT3G22968, AT3G22970, AT3G23060, AT3G23080, AT3G23270, AT3G23660, AT3G23700, AT3G23840, AT3G24180, AT3G24190, AT3G24230, AT3G24516, AT3G24517, AT3G24518,
AT3G24612, AT3G24614, AT3G24615, AT3G24640, AT3G24760, AT3G24820, AT3G24830, AT3G24840, AT3G25160, AT3G25233, AT3G25240, AT3G25400, AT3G25727, AT3G25880, AT3G26110, AT3G26115, AT3G26130, AT3G26235, AT3G26360, AT3G26430, AT3G26440, AT3G26580, AT3G26910, AT3G26935, AT3G27025,
AT3G27210, AT3G27250, AT3G27360, AT3G27480, AT3G27510, AT3G27540, AT3G27680, AT3G27809, AT3G27870, AT3G28320, AT3G28330, AT3G28430, AT3G28510, AT3G28590, AT3G29033, AT3G29075, AT3G29230, AT3G29240, AT3G29305, AT3G29310, AT3G29720, AT3G30160, AT3G30460, AT3G30580, AT3G32180,
AT3G32896, AT3G32905, AT3G41762, AT3G41979, AT3G42060, AT3G42148, AT3G42150, AT3G42160, AT3G42380, AT3G42786, AT3G43250, AT3G43583, AT3G43850, AT3G43930, AT3G44190, AT3G44780, AT3G44950, AT3G45310, AT3G45400, AT3G45510, AT3G45530, AT3G45730, AT3G45820, AT3G45830, AT3G45950,
AT3G45955, AT3G46020, AT3G46450, AT3G46630, AT3G46720, AT3G46870, AT3G46890, AT3G46904, AT3G47250, AT3G48275, AT3G48390, AT3G48440, AT3G48510, AT3G48515, AT3G48800, AT3G48810, AT3G48820, AT3G48830, AT3G48940, AT3G49140, AT3G49310, AT3G49440, AT3G49830, AT3G49930, AT3G50320,
AT3G50380, AT3G50650, AT3G50651, AT3G50690, AT3G50751, AT3G50790, AT3G50808, AT3G50845, AT3G50850, AT3G50860, AT3G50910, AT3G50990, AT3G51000, AT3G51070, AT3G51090, AT3G51200, AT3G51250, AT3G51360, AT3G51370, AT3G51510, AT3G51730, AT3G51750, AT3G51890, AT3G51980, AT3G51990,
AT3G52040, AT3G52060, AT3G52070, AT3G52110, AT3G52130, AT3G52220, AT3G52230, AT3G52500, AT3G52730, AT3G52765, AT3G53040, AT3G53170, AT3G53400, AT3G53402, AT3G53440, AT3G53470, AT3G53640, AT3G53650, AT3G53668, AT3G53670, AT3G53830, AT3G54000, AT3G54250, AT3G54360, AT3G54366,
AT3G54440, AT3G54500, AT3G54625, AT3G54804, AT3G54910, AT3G54970, AT3G55140, AT3G55520, AT3G55570, AT3G55573, AT3G55640, AT3G55680, AT3G55690, AT3G55840, AT3G56020, AT3G56140, AT3G56260, AT3G56270, AT3G56320, AT3G56330, AT3G56370, AT3G56570, AT3G56580, AT3G56600, AT3G56750,
AT3G57250, AT3G57490, AT3G57540, AT3G57570, AT3G57590, AT3G57630, AT3G57680, AT3G57890, AT3G57970, AT3G58140, AT3G58320, AT3G58440, AT3G58450, AT3G58640, AT3G58940, AT3G59052, AT3G59200, AT3G59270, AT3G59470, AT3G59490, AT3G59500, AT3G59580, AT3G59765, AT3G60075, AT3G60200,
AT3G60286, AT3G60290, AT3G60420, AT3G60480, AT3G60490, AT3G60510, AT3G60540, AT3G60730, AT3G60750, AT3G60760, AT3G60790, AT3G61260, AT3G61410, AT3G61420, AT3G61560, AT3G61670, AT3G61750, AT3G61755, AT3G61800, AT3G61810, AT3G61825, AT3G61826, AT3G61930, AT3G61960, AT3G62097,
AT3G62110, AT3G62120, AT3G62200, AT3G62260, AT3G62630, AT3G62710, AT3G62920, AT3G62960, AT3G62988, AT3G63020, AT3G63070, AT3G63233, AT3G63290, AT3G63340, AT3G63450, AT3G63460, AT3G63480, AT3G63510, AT4G00040, AT4G00085, AT4G00090, AT4G00610, AT4G00695, AT4G00700, AT4G00752,
AT4G00810, AT4G00840, AT4G00905, AT4G00990, AT4G01000, AT4G01130, AT4G01150, AT4G01328, AT4G01335, AT4G01703, AT4G01760, AT4G01810, AT4G01860, AT4G01865, AT4G01870, AT4G01880, AT4G01883, AT4G01910, AT4G01915, AT4G01985, AT4G02005, AT4G02370, AT4G02450, AT4G02880, AT4G02940,
AT4G03010, AT4G03020, AT4G03150, AT4G03200, AT4G03490, AT4G03500, AT4G03565, AT4G03610, AT4G04260, AT4G04690, AT4G05070, AT4G05071, AT4G05091, AT4G05310, AT4G05460, AT4G05470, AT4G05497, AT4G05523, AT4G06688, AT4G06701, AT4G07524, AT4G07666, AT4G07950, AT4G08230, AT4G08630,
AT4G09040, AT4G09060, AT4G09120, AT4G09520, AT4G09587, AT4G09620, AT4G09630, AT4G09750, AT4G10490, AT4G10500, AT4G10730, AT4G10940, AT4G10955, AT4G10970, AT4G11175, AT4G11210, AT4G11350, AT4G11355, AT4G11390, AT4G11560, AT4G11570, AT4G11730, AT4G11845, AT4G11910, AT4G11940,
AT4G12005, AT4G12065, AT4G12115, AT4G12130, AT4G12170, AT4G12432, AT4G12680, AT4G12700, AT4G13010, AT4G13180, AT4G13245, AT4G13270, AT4G13400, AT4G13500, AT4G13530, AT4G13790, AT4G14100, AT4G14310, AT4G14315, AT4G14370, AT4G14420, AT4G14490, AT4G14500, AT4G14600, AT4G14620,
AT4G14622, AT4G14720, AT4G14900, AT4G15010, AT4G15020, AT4G15061, AT4G15120, AT4G15140, AT4G15470, AT4G15620, AT4G15715, AT4G15940, AT4G15955, AT4G16105, AT4G16140, AT4G16155, AT4G16180, AT4G16190, AT4G16450, AT4G16490, AT4G16500, AT4G16510, AT4G16560, AT4G16630, AT4G16660
